Infantile cataract
Homo sapiens, DisGeNET, all sources

UMLS: C0339358
Class: Congenital Abnormality

Score below 0.1, mostly text-mined (6):
- CRYGS (crystallin gamma S)
- GLS (glutaminase)
- NHS (NHS actin remodeling regulator)
- LONP1 (lon peptidase 1, mitochondrial)
- DNMBP (dynamin binding protein)
- LINC01672 (long independently transcribed non-coding RNA 1672)
